# PMC8046804-41467 2021 22478 MOESM11 ESM.xlsx-Del AA-TCGA-Unnamed 22 TEAD1

Organism: Homo sapiens
Source: Enrichr library Rummagene transcription factors
Set type: gene sets mined from supplementary tables of open-access papers
Resource: https://rummagene.com/

Genes (186):
ACOT12, ACTBL2, ADAMTS6, ADGRV1, AGGF1, ANKRA2, ANKRD31, ANKRD34B, ANKRD55, AP3B1, ARB2A, ARHGEF28, ARL15, ARRDC3, ARSB, ARSK, ATG10, BDP1, BHMT2, BTF3, CARTPT, CAST, CCDC125, CCNB1, CCNH,
CCNO, CD180, CDC20B, CDK7, CENPH, CENPK, CERT1, CETN3, CKMT2, CMYA5, COX7C, CRHBP, CWC27, DDX4, DEPDC1B, DHFR, DHFR2, DHX29, DIMT1, DMGDH, EDIL3, ELL2, ELOVL7, EMB, ENC1,
ERAP1, ERBIN, ERCC8, ESM1, F2R, F2RL1, F2RL2, FAM151B, FAM169A, FAM81B, FCHO2, FOXD1, FST, GAPT, GCNT4, GFM2, GLRX, GPBP1, GPR150, GPX8, GTF2H2, GTF2H2C, GTF2H2C_2, GZMA, GZMK,
HAPLN1, HCN1, HEXB, HMGCR, HOMER1, HSPB3, HTR1A, IL31RA, IL6ST, IPO11, IQGAP2, ISL1, ITGA1, ITGA2, JMY, KGD4, KIAA0825, KIF2A, LHFPL2, LIX1, LNPEP, LYSMD3, MAP1B, MAP3K1, MARVELD2,
MAST4, MBLAC2, MCCC2, MCIDAS, MCTP1, MEF2C, MIER3, MOCS2, MRPS27, MRPS30, MSH3, MTREX, MTX3, NAIP, NDUFAF2, NDUFS4, NLN, NR2F1, NSA2, OCLN, OTP, PARP8, PCSK1, PDE4D, PDE8B,
PELO, PIK3R1, PLK2, PLPP1, POC5, POLK, POLR3G, POU5F2, PPWD1, PTCD2, RAB3C, RAD17, RASA1, RASGRF2, RFESD, RGS7BP, RHOBTB3, RIOK2, RNF180, RPS23, S100Z, SCAMP1, SERF1A, SERF1B, SERINC5,
SGTB, SHISAL2B, SKIC3, SLC30A5, SLC38A9, SLF1, SMIM15, SMN1, SMN2, SNX18, SPATA9, SPZ1, SREK1, SREK1IP1, SSBP2, SV2C, TAF9, TBCA, TENT2, THBS4, TMEM161B, TMEM167A, TMEM171, TMEM174, TNPO1,
TRAPPC13, TRIM23, UTP15, VCAN, WDR41, XRCC4, ZBED3, ZCCHC9, ZFYVE16, ZNF366, ZSWIM6

Study: PMC8046804
